Organism: Homo sapiens
Source: Harmonizome dataset DisGeNET Gene-Disease Associations
Set type: disease
Association: gene-disease associations curated from genetic association studies
Measurement: genetic association by data aggregation from genome-wide association and other genetic association studies

Genes (366):
ACKR3, ACTB, ADIPOR2, ANGPT2, ANGPTL4, ANXA1, ANXA3, ANXA5, ANXA7, ANXA9, APC, APLN, APLNR, AQP3, AR, ARFGEF3, ARHGAP24, ARPC4, ARTN, AURKA, BAX, BCAR1, BCL10, BCL2, BDNF,
BHLHE41, BMP4, BRAF, BRD4, BSG, BST2, C10orf143, CACYBP, CADM1, CAV1, CAVIN2, CCDC34, CCL2, CCL21, CCNH, CCR5, CCR7, CD163, CD274, CD276, CD33, CD34, CD40, CD44, CD68,
CD82, CDA, CDC42, CDH1, CDH17, CDKN1C, CDKN2A, CDX2, CEACAM3, CEACAM5, CEACAM7, CEP78, CFTR, CIB2, CKAP4, CLCN3, CLDN12, CLDN4, CLDN7, CLIC1, COL4A3, COX5A, COX8A, CPOX, CREB1,
CRIP1, CRYAB, CSTA, CTSB, CTSK, CXCL12, CXCL16, CXCR2, CXCR4, DAB2, DACT2, DCLK1, DCN, DCTN6, DNMT3B, DOT1L, ECM1, EDA, EGFR, EGR1, EIF4E, EIF4G3, EN2, EP300, EPCAM,
EPHA2, EPHX1, ERBB2, ESR1, ETV1, ETV5, EZR, F3, FASN, FEN1, FGF1, FHIT, FLI1, FLNC, FLT4, FN1, FOLH1, FOXC2, FOXF1, FOXF2, FOXP1, FOXP3, GABRA3, GDNF, GLI1,
GLS, GNL3, GOLM1, GORASP1, GPT, GRHL2, GRIK2, HAVCR2, HGF, HHIP, HIF1A, HMGB1, HNRNPA2B1, HOXA13, HOXB7, HOXB9, HPSE, HSDL2, HSP90AB1, HSPA5, HSPB1, HSPB2, HSPB3, HYAL3, ICAM1,
IFI27, IFNB1, IGF1, IGF1R, IL10, IL21R, IL24, IL33, IL6, ING4, INPP5D, ISG15, ITGB1, JAK1, JAM3, KCNA3, KDM6B, KDR, KISS1, KLF16, KLF4, KMT2B, KRT17, KRT20, LAYN,
LGALS3, LIAT1, LIFR, LIN28B, LRG1, LRRC59, LSM3, LTO1, LYVE1, MACC1, MACIR, MACROD1, MAP3K1, MAPK3, MBTPS1, MCRS1, MEIS2, MET, MFAP5, MICA, MKI67, MLH1, MMP1, MMP14, MMP2,
MMP21, MMP23B, MMP3, MMP7, MMP9, MRPL39, MSH2, MSLN, MST1R, MSX2, MT-CO2, MT1A, MTA1, MTOR, MUC1, MUC2, MUC4, MUC5AC, MUC6, MVD, MYCT1, MYD88, NANS, NCOA1, NELL2,
NES, NKX2-1, NME1, NOS3, NOX4, NRP2, NUP88, OLR1, P2RX7, P4HA1, PA2G4, PCNA, PDCD1, PDCD1LG2, PDPN, PELI2, PELP1, PER2, PGAM1, PGR, PIK3CA, PIK3CB, PIK3CD, PIK3CG, PLAU,
PLK1, PLK5, PLXNB1, PMS1, PMS2, PODXL, POMC, PPP1R26, PRKCZ, PROM1, PROX1, PSG2, PSMD9, PTBP1, PTEN, PTGS2, PTP4A3, PTPN4, PTRH2, PXN, RAB25, RAC1, RALBP1, RASSF2, RECK,
RELA, RHBDD1, RIPK1, RNF152, RNF180, ROMO1, RYR2, S100A9, SATB1, SDC1, SEC62, SEMA4C, SEMA4D, SERPINE1, SFN, SHBG, SIRT1, SIX1, SLC22A10, SLC28A3, SLC2A1, SMAD4, SMAD7, SMARCA4, SMUG1,
SOD2, SOX2, SPARCL1, SPHK1, SPP1, SST, STAB1, STAT1, STAT3, STC2, STOML2, STYK1, SULF1, SYT1, SYTL2, TC2N, TCP1, TFEB, TGFB1, THBS2, TIAM1, TICAM2, TLR4, TMED7, TMED7-TICAM2,
TNF, TNFAIP8, TNFRSF12A, TNFSF15, TNNC1, TP53, TP53BP1, TP73, TPI1, TPX2, TRAF4, TRAF6, TRAPPC9, TRIM24, TRIM3, TRIM44, TRIP13, TRMT11, TSHR, TSLP, TSPAN31, TTF1, TWIST2, TYMS, UBE2C,
UQCRFS1, VASH1, VAV3, VEGFA, VEGFC, VEGFD, VEZT, VIM, VWF, WASF3, WNK1, WNT5B, XIAP, XRCC6, ZNF217, ZNRD2

Set: Lymphatic Metastasis
Link: https://www.disgenet.org/browser/0/1/0/C0024232
